Phenotype: abnormal nocifensive behavior
Species: Mus musculus
Database: Mouse Genome Informatics, Mammalian Phenotype annotations of single-gene genotypes
Description: any anomaly in a behavioral response to a noxious signal typically mediated by nociception
Identifier: MP:0020374
Synonyms: abnormal nocifensive behaviour
Parent terms: is a abnormal behavior

Genes whose perturbation gives this phenotype (1):
- Gabrg1 (gamma-aminobutyric acid type A receptor subunit gamma 1): Gabrg1<em1Ktka>/Gabrg1<em1Ktka> PMID:33083721
